Organism: Xenopus tropicalis
Source: Alliance of Genome Resources disease annotations
Evidence codes: IEA electronic annotation

Associated genes (1):
- ftcd (formimidoyltransferase cyclodeaminase): implicated via orthology, IEA based on FTCD (Hsa)

Disease: glutamate formiminotransferase deficiency
A vitamin metabolic disorder characterized by elevated formiminoglutamate in urine and plasma and variable intellectual, developmental, and hematological phenotypes that has material basis in homozygous or compound heterozygous mutation in the FTCD gene on chromosome 21q22.3.
Identifier: DOID:0111679
Synonyms: Arakawa syndrome 1; FIGLUria; FIGLU-Uria; formiminoglutamic acidemia; formiminoglutamic aciduria; formiminoglutamicaciduria (FIGLU-uria)
Parent terms: is a vitamin metabolic disorder; is a autosomal recessive disease
